ZNF823 (zinc finger protein 823)
Homo sapiens, ChEA3 tissue library, liver

Content: genes co-expressed with the factor in samples of this tissue

Co-expressed genes (300):
ZFP91-CNTF, IGLVIV-53, WBP1LP11, ABC9-43961700F1.1, AC004866.1, AC005042.1, AC006133.3, AC006499.9, AC007322.5, AC008622.1, AC008641.1, AC009121.1, LINC03052, AC010086.5, AC010154.2, AC010518.3, AC011380.1, AC012363.1, AC015818.6, AC016734.1, AC018902.1, AC022210.1, AC023274.4, AC026449.1, AC027124.3,
AC055866.1, AC063956.1, AC063956.2, AC069157.1, AC069499.1, AC073130.2, AC091304.1, AC098784.1, AC104581.1, AC105009.1, AC107399.1, AC126407.1, AC137675.1, AF196972.10, AL049872.1, AL135842.1, AL138751.1, AL158839.1, AL162426.1, AL356135.1, AP001888.1, BPY2DP, CDY11P, CDY12P, CDY13P,
CDY14P, CDY17P, CDY23P, CDY2B, CDY3P, CDY5P, CDY8P, CDY9P, CH17-184J24.2, CH17-184J24.3, CH17-184J24.4, CH17-184J24.5, CH17-220P3.1, CH17-220P3.2, CH17-220P3.3, CH17-223I5.10, CH17-223I5.7, CHEK2P4, COTL1P2, CR759815.1, CR847794.1, CT476828.15, CT476828.7, CT476828.8, CTD-2031P19.4,
CTD-2526L21.2, CTD-3093M3.1, CTD-3216D2.4, DASS-23B5.2, DASS-397D15.5, DEFB108A, DEFB114, DLGAP5P1, DNAJC19P2, DNAJC19P3, DUX4L1, DUX4L2, DUX4L21, DUX4L3, DUX4L5, DUX4L6, FABP5P13, FAM90A22, FCF1P9, GU182339.6, GU182343.5, GU182353.5, GU182354.3, GU182354.5, GU182355.5,
GU182358.3, HCG19P, HLA-N, HSFY6P, HSFY7P, HSFY8P, IGHD1-1, IGHD1-14, IGHD1-20, IGHD1-26, IGHD1-7, IGHD1OR15-1A, IGHD1OR15-1B, IGHD2-21, IGHD2OR15-2A, IGHD2OR15-2B, IGHD3OR15-3A, IGHD3OR15-3B, IGHD4-11, IGHD4-17, IGHD4-23, IGHD4-4, IGHD4OR15-4A, IGHD4OR15-4B, IGHD5-12,
IGHD5-18, IGHD5-24, IGHD5-5, IGHD5OR15-5A, IGHD5OR15-5B, IGHD6-13, IGHD6-19, IGHD6-25, IGHD6-6, IGHD7-27, IGHV1OR16-2, IGHVII-15-1, IGHVII-62-1, IGHVII-65-1, IGHVIII-22-2, IGHVIII-5-1, IGHVIII-67-2, IGKV2D-19, IGKV2D-36, IGKV3D-34, IGLV3-31, IGLVI-42, IGLVVII-41-1, KB-1582A10.2, KRT18P53,
KRTAP9-10P, KSR1P1, LL22NC03-23C6.15, MICG, MRPS16P3, MTCO1P56, MTCO2P3, MTND1P1, MTND2P3, MTND3P3, MTND4LP19, MTND6P1, NDUFA5P7, NEK4P1, NMTRS-TGA3-1, OR11H2, OR1M4P, OR2N1P, OR2U2P, OR4A42P, OR4K13, OR51C4P, OR8I1P, PNPLA4P1, PRAMEF29P,
RAB9AP5, RBBP4P6, RBMY2KP, REXO1L10P, REXO1L6P, REXO1L9P, RP1-169P22.2, RP1-37N7.7, RP1-66C13.2, RP11-100N3.2, RP11-105L10.1, RP11-109F19.1, RP11-121C1.1, RP11-1236K1.11, RP11-1437A8.2, RP11-144A16.5, RP11-145M9.2, RP11-157B13.1, RP11-157B13.10, RP11-157B13.14, RP11-157F24.1, RP11-163O19.11, RP11-183E24.1, RP11-185J20.2, RP11-1O2.2,
RP11-21I4.4, RP11-23E10.5, RP11-241N4.2, RP11-248E9.4, RP11-289I10.3, RP11-296L20.1, RP11-31A23.1, RP11-324E6.8, RP11-32B5.4, RP11-332E19.1, RP11-344N17.13, RP11-344N17.2, RP11-359P14.3, RP11-373F14.1, RP11-37O16.8, RP11-390C19.1, RP11-395E19.5, RP11-404J24.1, RP11-421H10.2, RP11-432M8.4, RP11-435I10.6, RP11-441G8.1, RP11-450H5.3, RP11-463J7.1, RP11-467N20.6,
RP11-467N20.8, RP11-475F14.1, RP11-483E23.12, RP11-485B17.9, RP11-500K19.2, RP11-529A4.10, RP11-529J17.5, RP11-52B19.8, RP11-534P19.1, RP11-536C10.22, RP11-536P16.11, RP11-536P16.3, RP11-539D10.1, RP11-552E4.4, RP11-552J9.13, RP11-567B20.1, RP11-586K12.5, RP11-586K12.7, RP11-627K11.5, RP11-716D19.1, RP11-726G23.6, RP11-726G23.8, RP11-733D4.2, RP11-762J3.1, RP11-932O9.3,
RP3-491M17.1, RP4-655C5.7, RP5-1014O16.9, RP5-1108M17.5, RP5-1174J21.1, RP5-824H1.1, RP5-945F2.1, RP5-998N21.3, RP6-166C19.17, RP6-166C19.18, RP6-166C19.20, RP6-166C19.23, RPL41P1, RPL41P5, SLC25A1P2, SNRPGP7, SNX3P1Y, SPDYE13, SURF6P1, ELOCP11, ELOCP16, ELOCP17, ELOCP35, ELOCP4, TEX28P1,
TEX28P2, TRAPPC2P8, TRAPPC2P9, TRAV9-1, TRBD1, TRDD1, TRDD2, TRDD3, TRIAP1P1, TRIM60P9Y, TSPY14P, TSPY16P, TSPY21P, TSPY23P, TUBB1P2, USP9YP11, USP9YP12, USP9YP16, USP9YP17, USP9YP18, USP9YP19, USP9YP22, USP9YP23, USP9YP24, USP9YP27
